# PHC2 (polyhomeotic homolog 2)

Organism: Homo sapiens
Source: ChIP-Atlas target genes
Method: ChIP-seq peaks within 1 kb of the transcription start site, averaged over public experiments; at most 1,000 genes are listed

Genes ranked by mean peak score (39):
MTRNR2L8, ARID1A, MTRNR2L2, MAK, FAM86B2, CDK6, KLF14, NUDCD1, PPP2R5C, DMAC2, VPS50, HEPACAM2, TRIM68, RBIS, TRIQK, OXR1, MZT2A, FZD1, ATF3, RIOK2, RFPL4A, DAAM1, SCYL2, DEPDC4, SKIC3,
ARSK, TMEM38B, SCML1, FAM86B1, TMEM106B, HTR3A, NTN4, SESN3, MTRF1L, SHOC2, BBIP1, MLLT3, HAS2, ATP2B1
